# familial dysautonomia

Organism: Danio rerio
Source: Alliance of Genome Resources disease annotations
Evidence codes: IEA electronic annotation

A hereditary sensory and autonomic neuropathy characterized by progressive degeneration of sensory and autonomic neurons with congenital or neonatal onset resulting in impaired pain and temperature perception and profound dysautonomia that has material basis in homozygous or compound heterozygous mutation in the ELP1 gene on chromosome 9q31. Common signs and symptoms include gastrointestinal dysfunction with vomiting crises, recurrent aspiration pneumonia, altered sensitivity to pain and temperature, extreme blood pressure variability with postural hypotension, hypotonia, decreased or absent deep tendon reflexes, decreased taste and absence of fungiform papillae of the tongue, alacrima, and early or sudden death.

Associated genes (2):
- elp3 (elongator acetyltransferase complex subunit 3): implicated via orthology, IEA based on elpc-3 (Cel)
- elp1 (elongator acetyltransferase complex subunit 1): implicated via orthology, IEA based on ELP1 (Hsa), Elp1 (Mmu), IKI3 (Sce), elpc-1 (Cel)

Identifier: DOID:11589
Synonyms: dominant hereditary sensory neuropathy, type 3; dominant hereditary sensory neuropathy, type III; DYS; familial autonomic nervous dysfunction; FD; hereditary and autonomic neuropathy, type III
Parent terms: is a hereditary sensory and autonomic neuropathy; is a autosomal recessive disease; is a syndrome; is a Primary Dysautonomias
